Organism: Homo sapiens
Source: Enrichr library Rummagene signatures
Set type: gene sets mined from supplementary tables of open-access papers
Resource: https://rummagene.com/

Labelled up (252):
HCST, PLBD1, CD14, SERPINB1, CTSS, ZFP36, SLC7A7, NKG7, NPC2, HLA-DRB5, CD163, CCL5, RNASE6, HLA-DRA, DPYD, CTSC, C1QB, OSCAR, TSPO, C1S, HLA-DQB1, HLA-DRB4, UCP2, CYTIP, GPR183,
PLEK, CCN1, TREM1, CIITA, C3, NCF1C, APOC2, UNC93B1, FCGR1A, ARHGAP18, PLSCR1, TYMP, BCL2A1, CP, SPP1, F13A1, NMI, ADPRH, IFI44, LTBR, PLVAP, VAMP8, OAS2, LGALS9, GPR82,
HLA-DRB1, FCER1G, MS4A6E, CAPG, SERPING1, RBM47, C5AR1, COL8A2, ADGRE1, ECM2, GZMB, GBP2, C1R, CSTA, SLC1A5, BATF, GPR65, APOL1, CLEC7A, APOBEC3H, IL18, C1RL, FCGR2C, MS4A4A, RNF135,
FGL2, ARPC1B, PYGL, HLA-DQB2, ICAM1, APOBEC3F, LRRC25, S100A9, APOBEC3D, ARHGDIB, MX2, GAPT, CASP4, FCGR2B, LY96, RNASE3, NIBAN1, HLA-DQA2, SAMD9L, C1QA, SP100, TLR2, SERPINA1, PYCARD, MYOF,
SLC16A3, CISH, RAC2, IRF7, SCIN, RAB32, MYO1G, SOD2, APOBEC3G, FPR3, RDH10, TCIRG1, TMSB4X, HAVCR2, PARP9, FPR2, SPI1, PDCD1LG2, ALOX5, C1QC, PTCRA, FPR1, LAIR1, S100A11, CCL2,
C2, ITGAL, CRB2, RGS1, FCGR1BP, FERMT3, OAS1, OLR1, CXCR4, CYTL1, MAN1C1, PLK3, CFI, CD2, SIGLEC14, MMP7, S1PR3, PTGS1, OLFML3, FTL, HLA-DMB, SQOR, CYBA, WWTR1, MYD88,
SRGN, CD53, GZMH, ABI3, CFD, HLA-DOA, GBP3, FBP1, SP140, HAMP, CD74, MS4A4E, KCNE3, HMOX1, CASP5, ANKRD22, SLC15A3, FXYD5, ALOX5AP, SECTM1, DENND2D, HLA-DRB3, CPVL, ELF4, RNASE2,
CALHM6, CD48, MSR1, HLA-DMA, MMP19, FCGBP, FCGR3B, APOL2, TLR1, CST7, CEBPD, CCR1, IRF1, ISG15, IBSP, PLAC8, EPSTI1, HCLS1, CASP1, CD69, CD40, APOBEC3B, IL4I1, IL2RG, LAT2,
GBP5, GMFG, P3H2, FAM20A, SASH3, GPR84, HLA-DQA1, GZMA, LGALS9B, NCF1, IL1RN, TYROBP, HK3, CTSZ, RUNX1, LGALS9C, CD37, FCGR2A, CD300C, LPAR6, CD3D, LAPTM5, MS4A6A, LAIR2, CD300A,
SLC11A1, MX1, GBP1, LYZ, NCF1B, S100A8, FCGR3A, SP140L, PTPN7, PTGER4, ST14, CD3E, CCR5, RPS6KA1, TREM2, IL6, OASL, CD300LF, SIGLEC5, SKAP2, VSIG4, PARP12, NAMPT, SLAMF8, OSM,
BST2, ITGB2

Gene set: PMC9249059-DataSheet 1.xlsx-Table S11-Genes In Brown AND Up-related Genes NOT Down-related Genes
Study: PMC9249059
